familial febrile seizures 2
Drosophila melanogaster, Alliance of Genome Resources disease annotations

A familial febrile seizures that has material basis in variation in a region on chromosome 19p13.3.

Identifier: DOID:0111310
Synonyms: familial febrile convulsions 2; FEB2; HCN2-RELATED CONDITION; HCN2 RELATED DISORDER
Parent terms: is a familial febrile seizures
Evidence codes: IEA electronic annotation

Associated genes (1):
- Ih (I[[h]] channel): implicated via orthology, IEA based on HCN2 (Hsa)
